quinol-cytochrome-c reductase activity
Canis lupus familiaris, Gene Ontology annotations

Enables the transfer of a solute or solutes from one side of a membrane to the other according to the reaction: a quinol + 2 Fe(III)-cytochrome c = a quinone + 2 Fe(II)-cytochrome c + 2 H+(out).

Identifier: GO:0008121
Parent terms: is a electron transfer activity; is a proton transmembrane transporter activity; is a oxidoreduction-driven active transmembrane transporter activity; is a oxidoreductase activity, acting on diphenols and related substances as donors; is a active monoatomic ion transmembrane transporter activity
Aspect: molecular function
Evidence codes: IBA biological aspect of ancestor; IEA electronic annotation

Genes annotated directly (2):
- CYTB (cytochrome b): contributes to, IBA | enables, IEA
- UQCRFS1 (ubiquinol-cytochrome c reductase, Rieske iron-sulfur polypeptide 1): enables, IEA
